O77025 (part 2 of 2)
Drosophila melanogaster, GTRD 18.06

Method: at least one ChIP-seq meta-cluster of the factor in the promoter, -1000 to +100 bp from the transcription start site

Bound genes, continued:
CG11307, Rbbp5, CG5776, CG33169, CG12948, CG4598, Nf-YC, GstE12, CG3902, ninaG, CG16890, CG7889, Nadk1b, CG1307, kdn, Shark, r, sau, ATP6AP2, CG9231, ND-23, CG3165, asRNA:CR44382, CG32856, Hers,
MCTS1, if, FBgn0035416, Smu1, Dic1, cathD, E(spl)m3-HLH, CG14671, Mec2, Kap-alpha3, CG5112, GMF, Tbcb, Gmap, CG30183, Dcr-2, mldr, Myo61F, CG1344, sstn, CG4045, Ptp69D, CG8389, BOD1, vsg,
Muted, CG11593, Pdk, faf, HSPC300, YL-1, Bdp1, Cchl, BORCS5, IntS10, beta4GalNAcTB, mst, galectin, CG13623, l(2)dtl, Bka, CG17328, CG14650, D2hgdh, CG8321, Ack-like, RpL6, Charon, Cse1, Gmppa,
Mlf, CG5196, mus304, CG16734, CG31688, Apc2, Tcs5, Cftr, Trxr1, mRNA-cap, CG10222, CG4004, CG9471, CG12010, CG10674, CG12391, CG11601, CG31229, CG33116, RpS17, CG6171, CG6686, sti, rost, pre-mod(mdg4)-V,
ImpL2, Suv3, RabX1, spas, CG10516, FBgn0025687, FBgn0263755, APC10, Hsp27, fs(2)ltoPP43, Cbs, FBgn0033356, EMRE, glo, Rab5, snoRNA:Psi28S-3405a, Npc1a, Mkp, CG34376, dmpd, Lerp, Klp10A, Karybeta3, CCT4, CG5815,
MED7, Grx1, CG1275, csw, CG9849, mRpS26, dgt3, FBgn0259704, Non2, CG18766, CG10576, Arp5, Lamtor5, FBgn0267912, PIG-Wb, HmgD, EMC6, CG7655, nero, Oseg1, CG10864, CG7379, CG11164, FBgn0082953, S6KL,
CG34288, IntS2, CG8206, Ubr3, CG30394, CG3919, Glyp, VhaM9.7-c, a, CG17896, Pfdn6, egl, Acn, Abi, Pkn, CG9003, CG5961, meigo, lncRNA:CR43496, sgg, Khc, asRNA:CR44095, ClpP, Hmu, CG3760,
Fur1, CG10254, Cmpk, Ufl1, grsm, CG18731, l(3)87Df, spidey, CG5087, Prosbeta2, CG13084, IntS14, lncRNA:CR44392, asRNA:CR45928, Cbl, hd, Prim1, Prat, CG6282, ref(2)P, AspRS-m, Mps1, Svil, mir-4962, RpLP1,
Bgb, MetRS, Ravus, vkg, Rrp42, Alg10, FRG1, smash, CG9240, CG10809, sds22, fry, l(2)05714, Pex10, RhoGAP19D, CG31522, Blos4, asRNA:CR43957, tRNA:Val-AAC-2-1, FBgn0053199, alpha-Est10, BI-1, pkaap, lncRNA:CR32027, CG34117,
CDase, Nprl2, mRpS29, kst, Sf3b2, hng1, Plc21C, CG2747, Sema2a, CG7692, mod(mdg4), CG9132, dbr, bip1, Hph, Rab3GAP1, nSMase, lilli, mRpL55, CG17746, Tlk, DCP2, sle, Ent2, CG8620,
SMC3, RpS13, bchs, spt4, mei-41, mRpS17, Rpt3R, sordd1, RpL39, asRNA:CR44367, Bulli, mRpS2, CG14722, CG8858, Polr2F, CG5861, aPKC, CG16736, Top3alpha, CG15747, CG14667, CG17985, mRpL51, lncRNA:CR45463, CG30427,
trus, raptor, sotv, Rab3-GAP, CG2909, CG33679, Hgsnat, asRNA:CR45175, Spps, Cad87A, Setx, snRNP-U1-C, nemy, spn-A, Mcm7, QIL1, CG9344, pix, Ald1, COX6B, gudu, VhaM9.7-a, CG2926, lola, Usp32,
Tcs6, snoRNA:Me18S-C1366, Abl, ClpX, pr, Dpm2, CG15643, Cdc27, CG5726, dlt, CG45101, CG31141, CG11367, CG13531, Smyd4-1, AlaRS, CG43322, gfzf, GLS, fz2, snRNA:U4:39B, CG1074, Cdc5, CG31038, CG6094,
Rhau, Alg2, CG1764, CG2246, Ubc10, CG5290, VhaAC45, CG9281, lncRNA:CR44999, Fkbp59, CG7632, ATbp, nesd, Axud1, Elp2, CG3156, lncRNA:CR44773, Exn, Gdap1, CG12104, PDCD-5, CG15861, CysRS-m, Dis3l2, CG7943,
l(3)72Dn, Nedd4, FBgn0039450, dikar, CG9328, Sld5, CG1492, Ccz1, CG5567, Dph5, Kmn2, Cortactin, CG5880, Cyp12b2, mab-21, mir-9384, tyf, homer, cu, lncRNA:CR44938, FBgn0264741, EMC1, CG5235, CG31875, rpr,
Ugt317A1, CG14253, mu2, gammaTub23C, Klp68D, lncRNA:CR45324, CG16717, mus312, be, CG32425, asRNA:CR45612, Tgs1, PolQ, lncRNA:CR44713, Gs1l, asRNA:CR43425, lncRNA:CR45297, Akap200, nonA-l, Ubc4, ND-B14.7, SAK, CG31643, CG3061, FBgn0265189,
su(Hw), lncRNA:CR44930, cal1, eIF4E6, Rga, eIF5B, CG5645, CG45218, SelG, Sar1, CG9662, CDK2AP1, CSN8, Nup205, Ada2b, CG8765, hfp, Cpsf100, Pax, Mic26-27, Pcyt1, CG10638, CG10068, AsnRS, CG15445,
CG11357, mRpL23, dgt1, CG4036, Coq7, Miga, asRNA:CR44987, eEFSec, lncRNA:CR45237, Ets96B, Naxd, asf1, CG32638, mRpL16, tRNA:Tyr-GTA-1-5, CG16989, PIG-A, FBgn0261353, Aef1, Coq2, Mrgn1, lncRNA:CR45054, Pgm1, Invadolysin, Septin2,
RhoGEF3, Ced-12, yip2, CG5641, CG13123, Prp3, Atat, SF2, mrt, lncRNA:CR43830, Tim8, Nct, Slimp, Sumo, CG3631, Mdh2, cactin, wdp, COX7CL, Psf2, tant, Naxe, chinmo, twe, Tsp42Ef,
eIF2Bbeta, Klp98A, P5cr-2, Vps35, Tfb1, CG10055, Arms, Rcd5, ZnT86D, FBgn0086082, Mtr4, CG45089, Dpy-30L1, GatC, CG33695, Eno, Svip, BCL7-like, Patj, CG13197, IFT52, snoRNA:Me28S-A2113, CG4080, CG9626, bug,
CG12171, Cdc45, Sugb, CG42363, CG13671, CG7985, cnn, CG18659, CG16985, su(sable), Mink, asRNA:CR43470, cdm, Rpn9, Cul6, mRF1, CG7878, His3.3A, CG10338, CG10214, CG1440, CG5191, Nadk1a, Pvf2, Sxl,
CG14767, shtd, Prosalpha7, NC2alpha, CG8414, tRNA:Arg-ACG-1-1, mRpL34, CG16972, msn, mr, lncRNA:CR43242, CG12863, frj, Pif1, CG18249, CG32576, Kebab, lncRNA:CR43644, bbg, SCaMC, Gnptab, Hrs, CG16896, TrpRS-m, CG7565,
PolE2, Noc2, ND-51, Pal1, CG12016, CG15525, asRNA:CR45135, osi, CG4911, cbc, SPARC, PIG-V, COX4, snoRNA:185, sordd2, CG5412, GalT1, U2af50, lqfR, CG12236, CG12325, CG11180, sra, Hipk, mbt,
Fem-1, Nop56, CG5056, mei-38, CG1632, CG11638, CG32436, Sps2, CSN5, PGS1, Vps29, Pink1, CG43074, Pex13, nej, asRNA:CR43463, CG6550, CG5510, koi, lncRNA:CR43963, eIF4E1, CG32267, CG10195, Skp2, RNF220,
MCPH1, CG9986, Clic, Eip78C, crok, CG3045, HmgZ, Sys1, CG9004, CG4622, tsu, asRNA:CR44340, CG17544, CG17168, l(3)L1231, nudE, Sf3b1, Cox10, rb, mei-9, sncRNA:204, Cdk1, CG32032, l(2)37Cd, Bicra,
CG14630, Elp4, Grip128, Tango9, Kdm5, PIG-H, CG6712, CG2991, Top1, CG4496, trc, CG3071, Tom7, CG11030, mRpL20, magu, Sgf29, CG31064, CG7650, dve, CG32313, CG6923, Hs6st, CG11414, CG4293,
CG3719, MAN1, upd3, CG3857, Trax, snoRNA:Or-CD8, ND-B17.2, bsd, snRNA:U1:95Ca, pre-mod(mdg4)-O, CG3281, CG31460, CG2063, PolD1, Pgant3, Mcm6, CG15543, noc, Tes, Liprin-alpha, tsh, PSMG1, CG3529, MESR4, Csk,
lncRNA:CR43988, POSH, Mcm2, SerT, CG17834, AP-2sigma, eEF2, CG14435, CG34125, CG42382, lmgB, Rho1, Thor, SCAR, FBgn0265190, mtTFB2, Sec16, vig2, CG31381, CG6565, RpL36A, CG42553, Reps, CG9992, sip2,
Atg12, CG4558, CG10927, Ucp4A, Vha68-1, colt, Hsp23, CG42699, ppk29, mIF3, CG31743, CG42568, Mob4, pelo, Fdx2, dod, dpr14, Dph1, Bap170, CG34396, Akt, CG11050, Hsdl2, Ude, Nadsyn,
Usp39, cbt, FBgn0265988, kz, mtsh, CG3609, CG15317, VhaPPA1-1, CG10265, ssp3, Nmdmc, Polr2A, mRpL45, ATPCL, CG4101, Lrrk, CG8814, Uggt, MED23, CG2611, Chd64, Exo84, CG9801, CG13204, Tsr1,
Fkbp14, Tasp1, CG32276, Sym, Cirl, alc, lncRNA:CR44715, CG11883, CG18324, DIP1, BORCS6, cpa, CG14207, fig, EMC2B, CG34408, tweek, phol, Ugt35A1, Mtch, CG10137, Apc, Hrb87F, rump, Fpgs1,
CG12241, RpS3, CG32147, eEF1beta, Krn, CG13994, Tsp26A, mIF2, Gbeta76C, Pp2A-29B, CG45100, Gp150, CG5886, Vps4, mei-S332, CG1971, CG7950, Src64B, CG42813, Stam, CG11170, CG12194, CR15345, Rtf1, mask,
Dys, CG3817, Prtl99C, CG8135, CtsK1, su(f), psq, Efa6, vls, Rab14, CG8635, lncRNA:CR45321, CG8777, CG8031, UBL3, Dhdds, Lsm12a, mrva, Irbp18, uncNacbeta, Fhos, Pstk, lncRNA:CR44740, lncRNA:CR44206, slmb,
morgue, asRNA:CR44291, mthl3, LBR, vito, Pdk1, Taz, CG34163, CG10098, CG33493, Tsp3A, ITP, SsRbeta, GstO1, Usp20-33, syd, Spc25, lncRNA:CR45187, mod, CG31523, Sirt4, kay, stc, CG14543, Diap1,
CG1792, CG32243, FBgn0284250, Lamtor3, zda, Spn, IKKbeta, asRNA:CR43933, Cypl, ProRS-m, Nuf2, hrm, CG2100, MrgBP, snoRNA:SC35-a, Pask, GlcAT-P, lncRNA:CR44178, scramb1, CG15706, neur, CG6230, Pgant7, mmy, JMJD7,
mRpS9, aph-1, CG31111, bigmax, CG10343, Spred, Galphai, CG30105, Eip74EF, Prp6, didum, Map60, ct, snoRNA:Me28S-U1848, Pp1alpha-96A, Hou, CG6766, CG2641, CG7685, Dnz1, CG3663, CG33981, upd2, ebd2, CG6962,
Rgk1, ND-24, gukh, CG4269, Nmda1, CG14292, Act42A, CG8195, TFAM, Kaz, CG2006, Gp210, lbm, CG4617, Sbf, rad50, LSm3, asRNA:CR45912, RPA1, Git, CG17385, aru, CG5003, Fancl, CG8788,
Plod, Spt3, CG12929, Mybbp1A, lsn, MED14, Nepl20, Pgi, Zip88E, Rbf2, E2f2, fand, pre-mod(mdg4)-AD, CstF64, CG5273, Usp2, Mis12, CG33514, CG32100, Cnot4, Catsup, MICAL-like, HisCl1, Ac76E, CG9406,
CG8500, CG14270, SNF4Agamma, mRRF1, Cul4, CG33792, Nbr, Hsf, Txl, Cdk9, ntc, eco, CG10903, Tailor, CG42561, CG2211, Ets21C, HP1b, FBgn0036998, lncRNA:CR33942, oaf, CG7639, Psi, Sec61beta, FBgn0052226,
CG11686, ph-p, AGBE, jp, U3-55K, CG32061, jar, Pex16, CG7115, Ilk, His2Av, S6k, CG6638, Nubpl, CG13631, CG15877, CG17646, CG11396, CG11035, AsnRS-m, RecQ4, thoc5, CalpB, Srpk79D, Ssrp,
Dph3, CG32115, cyr, CG5013, tefu, mRpL27, Tusp, spn-D, CG34015, Alg7, cN-IIIB, tral, CG13698, CG17712, CG5455, Pitslre, Nasp, CG33107, mio, snoRNA:229, caly, lncRNA:CR45650, ECSIT, wake, CG17597,
CG7601, Not10, P58IPK, CG9875, bdwf, CG33108, beta4GalNAcTA, CG5721, stck, CG42727, Arfrp1, Prosap, CG9775, Upf3, CG5174, asRNA:CR44368, CG2126, CG11141, shv, Dref, LTV1, CG4511, l(2)k01209, mus201, Sec5,
Nxf3, Xpc, MED1, beta-Man, AQP, CG9356, myo, sky, ImpE3, Lar, CG6443, Bap60, CG3420, Polr2C, Gdap2, Tep4, CG2493, Nuak, CG1418, Stip1, CG1824, PIG-F, Letm1, CG9175, PIG-G,
CG5262, CG32163, Lac, c12.2, asRNA:CR45281, Csl4, lncRNA:CR44316, Glos, Yip1d1, Arc1, CG7044, CG4975, nclb, CG33111, lncRNA:CR44825, FBgn0021818, Vinc, RpS28b, eff, chb, thr, garz, CG10353, Polr3A, CG8892,
ZAP3, CG43736, Cf2, CG4887, sloth1, snoRNA:SC35-b, lncRNA:CR44524, atos, anne, CG7407, scaRNA:MeU5-C46, Gmppb, Unc-76, Zcchc7, FBgn0037010, Tmf, Nmt, osp, tara, Nnk, Cpsf160, fzr, CG7824, Cyp6a22, lncRNA:CR44842,
CG14174, crq, CG42554, lncRNA:CR43399, Ibf1, Rpp21, sncRNA:649, CG1513, scrib, CG8613, Rox8, CG6724, Cul3, CG34174, RanBP3, snoRNA:Psi28S-3308, thw, snoRNA:Me28S-A1322, CG17574, CG8379, bab2, Psn, CG31548, DCAF12, Ir76a,
Ac13E, Nopp140, Setd3, Nup98-96, CG17816, MME1, Sce, Mctp, tty, Mgat2, Patr-1, Mdh1, yin, CG32264, eRF1, ago, CG10341, mRpS18C, tRNA:Ala-TGC-1-1, Sos, mRpL42, Lipt1, FBgn0265193, SoYb, Srlp,
Axn, RpL13A, Nubp1, CG3704, ND-B18, ND-49, Golgin97, FBgn0265191, TBC1D16, MED31, PLCXD, CG3803, CG32221, tou, Ge-1, CG13760, CG13085, FBgn0001974, asRNA:CR42254, scu, muc, E(z), WDR79, mRpS21, Lint-1,
Mvl, Usf, Bug22, CG42233, ergic53, Cwc25, CG17271, Roc2, Bet3, gkt, poe, Trs33, CG3402, CG12848, CG13603, CG5543, CG14232, bai, CG42726, Ski6, CG13654, polo, gpp, Naam, CG8611,
CG7484, chm, CG17977, HPS4, CG17219, klar, FBgn0038639, RecQ5, Rbsn-5, Su(fu), Atet, Vsp37A, CG1092, Taf10, Prosbeta4, fh, CG8673, CG13692, Ttc19, lncRNA:CR45221, CG46280, CG4230, senju, Mfap1, Rala,
EcR, CSN7, Phb1, CG11807, ca, Spt20, pre-mod(mdg4)-AA, Gbeta13F, psidin, CG10428, asRNA:CR44168, CG7275, Pde6, lncRNA:CR44172, Taf4, Pif1B, CG3224, CG18508, Alg13, Meics, sqd, Wwox, fwe, apt, CG4880,
cact, NC2beta, Grx3, CG14618, Gapdh1, Rdh1, Hsc70-4, Stt3B, Nup160, Ctr9, HP4, CG5498, lncRNA:CR43958, CG42324, CG13117, z, CG34447, Nup358, CG3342, Rcd1, Cdc16, Pdp, Etl1, FBgn0026370, CG34229,
CG1907, CG13868, Or88a, Adsl, Efr, CG6770, CG7536, bic, Cubn2, CG42810, CG12746, gem, bun, CtsB, Grip71, snoRNA:Psi28S-2442a, Ubr1, robo1, Pde11, CG8323, pav, asRNA:CR44416, Kots, spag, CG9436,
CheB38c, lncRNA:CR45668, GNBP1, CG8944, CG7328, fs(1)h, lncRNA:CR45677, Ten-a, CG31388, foxo, MED10, cora, dsd, CG14104, prod, Tab2, Synd, Surf1, FBgn0261014, Dap160, Ate1, CG11403, CG16986, CG9346, TfIIFalpha,
CG17078, mura, Rpp20, stil, FBgn0037636, Ndfip, CG12379, CG34250, lncRNA:CR44276, COX7C, CG16812, CG8419, dtn, CG14073, CG7326, Vang, Pka-C3, scaRNA:MeU5-G38, Cog4, TRAM, Diedel, CG4069, PIG-Z, pch2, CG17562,
Cap-H2, Pof, RhoU, RpL34b, CG7139, CG7556, PGRP-LD, CG8128, lncRNA:CR44809, CG8319, CG44000, vri, CG2004, Atg14, nmdyn-D7, Snm1, 14-3-3zeta, CG17059, Hacl, CG34310, CG30357, Ptp10D, CG3735, IP3K2, CG31251,
Gbeta5, CG13901, l(1)10Bb, Strica, Spt6, krz, CG4822, CG15561, pths, CG42375, Klc, asp, snRNA:U2:34ABb, CG6805, Asciz, Chro, loj, Cdc50, CG14764, CG7492, CG14903, Lamtor4, CG33230, cyc, TTLL15,
Sirup, TTLL4A, mRpL17, Pdss2, CG8051, Past1, tamo, lncRNA:CR45433, CG2915, CG9410, smg, CG1024, CG31751, Art4, Uhg3, Tpt, Tmhs, nes, RpS8, CG45069, Vps39, Usp30, l(2)10685, CG11825, mop,
snoRNA:U14:30Eb, kuz, flr, Rcd4, mEFG1, DCP1, CG43102, CCT1, obe, l(3)07882, mute, CG9921, Sk2, HtrA2, Spn88Eb, CG11413, Ent1, Mettl2, CG8929, Ak2, RagA-B, CG11178, ORMDL, CG12895, CG31793,
heix, CG42542, CG7460, Rtnl1, NaCP60E, tRNA:Trp-CCA-2-2, Prosbeta5, CG4455, mtm, CecB, Pgk, CG15443, Ublcp1, lncRNA:CR45539, Alg11, corto, snoRNA:Psi18S-640a, da, CG34242, CG9932, lncRNA:CR44092, mRpS33, CG31224, Prosbeta1, snoRNA:hts-a,
AttA, CG2906, LManI, CG1354, sgll, asRNA:CR44793, CG42495, P5CDh1, scf, lncRNA:CR45973, CG8668, CG34330, Gr94a, Sfp24F, Ufm1, bur, CG17264, mRpL50, asRNA:CR45925, Vps13, baz, Seipin, CG1647, cyp33, CG8043,
RpL13, regucalcin, BBS1, lncRNA:CR45660, mRpL1, Ciao1, CG7246, CG18622, GstE14, Fitm, Tsen15, PpD3, GstE6, CG8950, Slik, CG32452, alpha-Est2, Targ2, edl, fmt, RpS20, bisc, CG12744, pnut, CG6951,
Lamtor2, Isha, scra, CG17778, CG9643, bin3, Rpn6, CR45716, Tsp, SCCRO3, Rpt5, Btnd, CG9117, CG6707, Rrp40, sd, eIF3a, twr, KP78b, asRNA:CR45305, Polr1F, Su(z)2, Cenp-C, Hsc70-5, CG11617,
RpL8, CG7166, uno, BORCS7, CenG1A, CG10581, RpL11, CG4679, CG1637, TBC1d7, asRNA:CR43629, CG12091, Polr3C, Acf, CG31549, Mon1, Prosalpha5, Mat1, CG11007, HINT1, HDAC3, GlyRS, Phs, Mnt, CG14478,
Dlip3, unc, Art8, snoRNA:Me18S-U1356a, CG15099, eIF3b, CG7137, CG42374, CG8841, lncRNA:CR45298, RpL36, Irc, Prp8, CG8372, CG14511, CPT2, GatB, CG32767, grau, Ank2, fws, Rtnl2, Rab30, kat80, vnc,
Snx3, nbs, ScpX, Regnase-1, lncRNA:CR44933, CG12659, mir-4911, Aptx, CG6454, CG15432, VhaSFD, EndoA, Crag, Trf2, Gcn5, CG2200, CG6607, CG10492, CG7523, CG34126, msb1l, Srp14, Atac2, D19B, UK114,
Col4a1, CG14079, fabp, Uch, pdgy, Nmnat, Syt14, sei, Sap47, CG11151, MYPT-75D, tinc, Jarid2, FBgn0010812, CG2852, Ack, Syn2, CG18259, CG13605, ATPsyngamma, CG9547, CG13220, Wdr62, Tnpo-SR, Pde8,
NAT1, Ttc1, snoRNA:2R:9445410, mub, CG5327, fsd, FBgn0260388, CG7382, CG7789, bbx, tna, Cht11, wrm2, Fatp1, Vps53, Dgkepsilon, GstD9, CG10543, Srp19, CG9933, CG11248, dre4, tun, gce, mir-305,
Vps36, red, CG34348, Rpn5, Cka, NSD, CG15308, mon2, CLIP-190, mthl5, asRNA:CR45868, CG6511, snoRNA:Me18S-C419, Pfdn4, CG2765, Tmem63, spoon, AcCoAS, E(Pc), Naglu, Pfrx, Rbcn-3A, CG13096, Klp31E, ush,
LSm1, CG12768, CG4199, eEF5, PIG-Q, Lpt, Rnb, Ada3, Mgat3, Atg5, dl, CG4186, CG7488, dock, lush, swi2, CNPYb, siz, CG8818, CG8569, CG31908, zfh2, CG18170, p115, lncRNA:CR45793,
CG13004, Hsc70-3, Diap2, CG1416, exex, CG2712, Gmd, Tmtc4, Creld, CG10979, Mondo, snoRNA:Psi18S-1347b, CG10527, Atg16, brat, Acadvl, Blos1, asRNA:CR44381, Nelf-A, Mgat1, slx1, Trmt61, snoRNA:Psi28S-2626, mfrn, CG10445,
snoRNA:Me18S-C1831, Zip99C, fru, lncRNA:CR44056, CG7453, B4, MED8, CG15111, Lint-O, FBgn0259705, CG11658, CG7694, Hmbs, Neb-cGP, teq, sty, CG9630, CG32483, Wsck, Vps15, CG8032, Mfe2, TBC1D23, UQCR-6.4, Etfb,
woc, Vha36-1, CG9288, WRNexo, CG30022, Orp8, Arf1, D1, CG1572, CG5835, ValRS-m, m-cup, snRNA:U5:63BC, lncRNA:CR45670, CG9154, Hmgs, Ugt302C1, M1BP, CG6661, CG18004, CG34293, Naa40, Spc105R, Gas41, Sec13,
Nup50, Rok, mir-9374, Rpn8, Pten, CG8891, CG2691, lncRNA:CR46090, CG7518, Rlip, CG11504, CG10413, snoRNA:Me28S-G3253, lncRNA:CR43900, Urm1, Orc3, g, CG5339, snoRNA:Me18S-A469, ZnT63C, ReepA, CG17187, l(3)05822, CG4360, Bruce,
p38b, Hr78, ghi, asRNA:CR45134, Brf, aop, FLASH, CR42875, ap, snoRNA:Me28S-G3081a, lncRNA:CR43287, CG17768, IPIP, CG42455, abs, Nf-YA, CG31259, Sec15, CG13585, brm, Veneno, Sec24CD, deltaCOP, CG11679, IntS8,
lncRNA:CR46322, wcd, eIF3f1, CG7737, Sodh2, Gr63a, CG5592, Rab40, asRNA:CR45874, Nhe3, CG11109, stl, CG3587, CG9795, pst, CG32095, Dcps, CG30109, Nle, Tdg, hop, PIG-X, Gyc76C, CG3104, rho,
aux, CG42832, grk, Arl2, Su(H), LIMK1, CG9776, CG4935, CG7739, tRNA:Ala-AGC-2-8, Coop, CG6321, Pect, Hip1, CG42788, Myd88, Cam, SMSr, chn, eRF3, FBgn0035987, Cdk2, Son, nopo, FBgn0086080,
CG33791, pre-mod(mdg4)-C, Pop1, RfC3, sl, Nap1, DCTN3-p24, Pnn, Baldspot, CG7841, FASN1, l(1)G0196, mRpL22, Taldo, Zif, enc, mys, CG6928, RhoGAP18B, kappaB-Ras, RpS27A, CG12084, mei-217, velo, EloB,
ranshi, Nnf1a, ubl, Mpcp2, CG6310, CG30122, CG15012, CtBP, COX5B, Rfk, GILT3, CG10962, Irk1, Klp67A, Rbp1, Sec3, CG3294, CG15209, CG15084, TH1, CG9386, Alg12, FBgn0263740, CG33453, lncRNA:CR44526,
CG32772, snoRNA:Me28S-C2645a, Rsf1, Dif, ND-13B, tRNA:Thr-CGT-1-2, sut1, Hyls1, CG10466, ari-2, ATP7, Hsp70Ba, boca, l(1)G0020, Ubc6, Dhod, gwl, CG2129, CG8003, fok, Vps16B, asRNA:CR45132, mei-P22, RhoL, CG2162,
Dus3, l(1)G0320, CG1927, Sac1, Spase12, SelT, tRNA:Trp-CCA-2-4, Ogdh, asRNA:CR43786, kud, Spt, Akr1B, drosha, Trf4-1, CG12118, Aos1, Trmt112, puml, CrebA, Ir60b, CG13807, Dsor1, sqz, CG43367, Usp8,
Ptpmeg, Bx42, Bin1, Bcat, hry, Arp10, CG11523, HPS1, CG8839, Hsepi, lncRNA:CR45352, SdhB, Phf5a, CG12818, asRNA:CR46107, vir, PNKP, Chi, CG7099, Ufsp2, CG30344, elm, CG34179, CG32409, CG6424,
Vps50, lute, CG11882, Desat1, Dph4, Lsm11, Orc5, CG2258, Polr2I, asRNA:CR44375, Orct, CG13344, ND-75, CG9107, CG5214, CG6674, Uba1, Aasdh, snama, Tti1, CG17233, NANS, CG10418, Arp53D, Icmt,
dmt, Dbp21E2, CG3552, ais, Prx6b, CG10347, CG12567, CG10151, CG5382, PolE1, Ire1, CG6685, CG5068, Lap1, stwl, CG31457, CG9948, CG7656, lncRNA:CR45661, Ype, DIP-epsilon, Dbct, CG11970, CG31516, CG40191,
Nup93-1, Ocrl, Cpsf73, FBgn0030170, CrebB, CkIIalpha-i1, Syb, CG13016, Khc-73, Bub3, CG4733, Rel, Sesn, CG16865, GNBP3, Vps24, Sply, thoc7, CG32281, asRNA:CR44169, CG44774, TBPH, CG6678, PIG-U, Dredd,
Arc42, CG6418, Pex1, Cht8, lncRNA:CR45363, CG9147, Prx2, ppan, asRNA:CR45466, CG31633, CG11583, Dolk, Ccdc85, CG31211, Ccs, CG12608, Tnpo, Sirt6, mRpS24, DIP2, Vha26, Rif1, Idgf2, CG9752, tra2,
CG2017, CG10512, CG13850, XNP, CG3594, Appl, cold, dx, Tmep, mip120, Gug, eIF4EHP, alpha-PheRS, Rpn3, Spn42Db, asRNA:CR43257, CG2218, Sec20, CG1827, CG5934, Lk6, CG3408, ebd1, Taf5, CG13088,
Exo70, CG12877, Noc3, Task7, CG42380, CG6236, Scgbeta, CG15027, Egm, CG14693, CG4022, Pus1, CG6729, mfr, snz, Agpat4, snoRNA:Psi18S-1347a, Ipo9, RpL24, CG2247, GPHR, Pop2, CG3638, GCC185, CG6000,
Chmp1, INPP5E, CG17593, Argp, Nepl19, lncRNA:CR44712, Sfmbt, Cnx99A, CG30423, Polr3E, CG15160, Trp1, Slmap, dpa, CG42676, lqf, CG14883, Ipk1, Pur-alpha, ATPsynD, DNAlig1, Atg18a, Ns2, lncRNA:CR44759, MFS10,
CG10973, Adat1, TfIIFbeta, Nelf-E, ps, asRNA:CR44850, spri, brun, CG4743, Tnks, CG31974, Alp12, Coa8, Cdk5, CG9515, Kdm3, Tret1-1, CG7806, Mi-2, Phm, Mes2, snoRNA:Me28S-G2173, CG9467, FBgn0015393, Ugt316A1,
mTor, Mo25, CG17110, CG11279, CG7728, Mocs2B, fal, CG42526, lncRNA:CR43918, Trap1, ste24a, snoRNA:Psi18S-1377a, CG7744, KP78a, Uros1, Usp10, Acat2, ScsbetaG, spen, NUCB1, CG1271, CG10171, Dg, Abp1, Irp-1A,
Mical, Taf11, CG5554, Hem, asRNA:CR44690, Rs1, Duba, Nf-YB, sxc, RpL27A, mRpS7, pll, cmb, CG9839, CG31957, ND-42, CG13126, CG33332, CG11454, Rassf, Pmvk, tRNA:Ser-CGA-1-4, asRNA:CR45828, CG9331, CG9636,
srw, eIF2Balpha, zld, CG17734, CG34164, CG17652, Idh3g, nuf, PolD3, Prps, asRNA:CR43964, Trc8, Dad, CG17660, Cln7, CG3909, CG11839, Syx8, PolG1, AnxB11, lncRNA:CR45018, Bap111, RpS2, CG34140, CG10584,
lncRNA:CR46257, CG2321, bora, CG42806, Rev1, PGAP5, Su(P), CG14864, CG30373, sturkopf, CG7920, kug, DCTN5-p25, snoRNA:Psi28S-1153, CG3534, Ntf-2r, bwa, CG4390, msk, tRNA:Pro-AGG-1-1, CG1602, Srp68, JTBR, CG5355, l(2)09851,
RpL34a, CG14043, plum, atl, hiw, DCTN1-p150, Drsl6, Sap-r, CG42379, lncRNA:CR45386, CG43295, CdGAPr, CG6891, Irbp, Ppa, RpL7, kra, Ogg1, Tmx3, CG42381, CG10628, CG8176, CG13982, CG33170, Max,
Arp8, EloC, CG42663, pcx, Eaf6, Uhg5, Pdp1, c(2)M, CG9855, drk, CG46312, CG5439, MBD-like, GluProRS, ATPsynO, ci, Hrb98DE, mdy, pre-mod(mdg4)-E, CG13097, snoRNA:Me28S-C2645b, Ggamma1, stac, SMC1, CG30389,
CG8112, Dh44, stg, CG12375, GEFmeso, CanB2, Ntmt, BuGZ, CG9922, CG9360, CG5445, Sox14, asRNA:CR45140, lncRNA:CR44463, wda, CG13926, RpS16, FBgn0025683, CG33136, COX7B, mRpS14, Atg1, CG12795, CG33995, CG5359,
CG13559, eIF3e, FBgn0264816, asRNA:CR46262, Srrm1, babo, CG10681, tRNA:Ser-TGA-2-1, Hakai, CG33947, e(r), Sptz, Gdi, RpL19, snoRNA:U49:66Da, lncRNA:CR44331, btz, Orc4, CG5902, aus, S, Dus1, CG32369, Noc1, srp,
asRNA:CR44807, rnh1, blw, Madm, Sf3a1, Nup133, CG3436, RhoGEF2, Sbat, MKP-4, CG30100, Coq4, eIF3c, Rich, SmD2, CG33298, slv, Mapmodulin, nudC, mus81, ebi, CG10405, MED27, RpL4, Atxn7,
Cp190, cuff, CG43345, Gel, Tm1, CG3625, Su(z)12, Sec24AB, Atu, snoRNA:Psi18S-1295, pre-mod(mdg4)-Y, CG11699, Hrd3, ifc, CG42496, Nop10, CG7997, Gfat2, CG34231, Tbce, eIF1A, CG1486, CG11474, PrBP, RpL27,
lncRNA:CR44991, Nsf2, lin, CG13907, lncRNA:CR44017, nmd, Snapin, Rad17, frc, asRNA:CR42871, CG42445, CG31638, COX5A, IscU, Myo31DF, Ect3, EMC8-9, Odj, RanGAP, CG5446, Ubc2, mRpS25, Zfrp8, eIF3d1, cin,
ohgt, PGRP-LF, Rep, RpS21, CG13334, CR14117, Liprin-beta, Cog3, pit, PIG-K, CG8187, Tgi, PolZ1, Root, CG31776, CG1998, nrv1, hts, RnrL, Slh, ZnT49B, Mob2, snoRNA:Me18S-C1096, CG9205, CR43142,
Rsph1, CG17568, CG31441, pen-2, CG42516, RASSF8, yki, Ntan1, Esyt2, Piezo, Myc, idc, hppy, lncRNA:CR45215, SerRS, Sry-delta, FBgn0019643, Rab39, Aduk, Bap55, CG6961, CG8010, CG6761, CG5104, alphaTub84D,
armi, Gos28, eIF3l, Polr2D, tzn, rngo, Mov10, dup, CG5199, sw, CG11986, Myb, Tsp86D, Ada2a, sel, REPTOR, Unc-115a, GM130, asRNA:CR44996, RpS14b, Deaf1, lncRNA:CR45962, TM9SF4, CG2519, CG8202,
rin, CG8399, ome, CG43163, Uba2, brv3, pan, CG32161, Fdx1, Golgin104, Mrm2, Xpd, Cyp6u1, snoRNA:Me28S-A1666a, Hexo2, mir-308, ND-B12, wac, asRNA:CR44390, CG7220, RpL26, Spn42Dc, lncRNA:CR46119, CG18476, CG2224,
Traf6, Sec10, CG5731, Sec23, Nacalpha, Flacc, CG9213, shep, CG4806, Mst85C, corolla, CG42837, Oscillin, CG10038, SREBP, CG2790, CG17754, cnir, CG5151, wmd, CG7370, lncRNA:CR31840, Afti, RpS7, Ir31a,
CG14664, CG14969, Nipsnap, lncRNA:CR45618, CG3770, PolA2, Gmer, CG5281, CG7970, CG18428, ey, porin, tRNA:Gly-TCC-2-2, Rad9, Rpe, Gprk2, CG11456, Wdr37, CG9391, GstT3, Tdrd3, lncRNA:CR45820, CG7255, CG32813, pes,
spn-B, TP53INP, Miro, Zw, CG10803, alph, SF1, NK7.1, Tollo, Rab8, HnRNP-K, XRCC1, MAGE, tex, cni, Oli, CG44001, mir-11182, FBgn0264740, ND-20, CG5180, Hsp83, PolG2, noi, Yeti,
ben, pyd, Nlp, Vps60, CG10984, CG6769, ssh, Su(var)2-10, aft, ncm, bol, Hip14, CG6695, CG32069, Sc2, Usp47, CG30159, CG42361, fliI, yuri, Neos, CG3788, IleRS, Ask1, lncRNA:CR45805,
PyK, Jon25Bi, defl, Pcf11, ND-MNLL, orion, CCT7, FBgn0036999, mRpL15, Kah, Cyt-c-p, dah, lncRNA:CR45808, Zip48C, CG4730, Dcr-1, CG2972, RhoBTB, CG10731, ABCB7, CG13018, CG3032, CG7369, Pus7, CG15390,
tRNA:Phe-GAA-1-8, Unc50, Sbds, CG33689, CG12134, sicily, Atg6, Taf2, mRpS30, GAPsec, lncRNA:CR44498, CG5535, CG2698, Alg14, CG3434, stx, CG9641, Gar1, Aprt, d4, Srp54k, CG42497, Hmt4-20, Fsn, Rint1,
Ankle2, shn, mei-P26, CG11837, alpha-Man-IIa, CG32022, CG32262, PTP-ER, Hsp60A, Su(dx), her, stmA, L2HGDH, lili, tRNA:Thr-AGT-1-5, CG17760, rdgBbeta, vimar, ATPsynC, snoRNA:Dek-a, CG6180, Mad1, alpha-Est7, Smug, Gnmt,
Polr2L, SkpA, CG1603, Rab7, asRNA:CR45714, CenB1A, prel, ast, Rpp14a, FBgn0034496, CG16700, pzg, Sin1, Cpes, RfC38, CG13151, asRNA:CR43824, DCTN6-p27, CG18094, Ptp61F, lncRNA:CR32218, agt, Tao, asRNA:CR45620, CG14440,
JMJD4, CG10565, snoRNA:Psi18S-525a, crp, Rip11, AdipoR, Orc2, Chchd3, ND-B15, tRNA:Glu-TTC-1-3, Nup43, Tpi, RnpS1, Fmo-2, CG17002, Elp5, Spt7, CG8237, puf, CG11309, CG7071, CG3511, asRNA:CR45738, rec, CG32066,
asRNA:CR44982, FBgn0086081, CG4593, CG9399, tRNA:Met-CAT-1-1, lncRNA:CR44994, Adck5, Mcad, Pld3, CG14545, CG30016, disco-r, CG42271, CG5026, CG5033, Scm, orb, CG42239, CG17260, CG7772, BubR1, lncRNA:CR45681, CG32801, CG5188, snRNA:U5:35D,
CG5114, RYBP, shot, CG42613, RpS26, Asx, CG42564, Sec31, Uhg2, CCT5, Vha100-2, CG7029, eEF1delta, Tmem43, CG3764, CG4294, Dis3, CG9008, asRNA:CR45142, CG10949, CG15912, tRNA:Glu-TTC-1-4, Srp54, ND-PDSW, CG4611,
CG3277, CG31955, AlaRS-m, CG33969, hog, CG17726, RpLP2, ERp44, Uxt, Oga, Ripalpha, CG43078, srl, Mnr, S1P, Pglym78, elgi, mRpL43, lncRNA:CR44763, CG2225, ash2, P5cr, CycE, Hat1, CG9646,
Vml, rtet, mir-2493, CG3651, ana1, alpha-Man-IIb, UGP, Blm, asRNA:CR32224, xit, tej, CG31915, Tip60, Coq8, CG13252, CG10602, CG8642, CG42331, CG3085, fs(1)K10, snoRNA:Me18S-A425, RpL29, CG34183, CG31550, piwi,
PolA1, ArgRS, Pp4-19C, pum, CG13766, CG8461, VhaAC39-1
